Organism: Mus musculus
Source: Mouse Genome Informatics, Mammalian Phenotype annotations of single-gene genotypes

Genes whose perturbation gives this phenotype (2):
- Otx2 (orthodenticle homeobox 2): Otx2<tm1Sla>/Otx2<tm1Sla> PMID:8565836; Otx2<tm1Sia>/Otx2<+> PMID:7590242
- Wnt1 (WNT family member 1): Wnt1<tm1Amc>/Wnt1<tm1Amc> PMID:9441669

Phenotype: absent metencephalon
absence of the anterior part of the developing vertebrate hindbrain or the corresponding part of the adult brain normally composed of the cerebellum and the pons Varolii
Identifier: MP:0012516
Synonyms: absent anterior hindbrain; absent anterior rhombencephalon; absent epencephalon; absent rostral hindbrain; absent rostral rhombencephalon
Parent terms: is a abnormal metencephalon morphology
